Compounds and their targets, DGIdb
Organism: Homo sapiens

NIFEKALANT: VDR (DTC)
THIPHENAMIL: VDR (DTC)
DICHLOFENTHION: VDR (DTC)
CEFONICID: VDR (DTC)
PHYSCION: VDR (DTC)
FENITROTHION: VDR (DTC)
MECARBAM: VDR (DTC)
AZOCYCLOTIN: VDR (DTC)
GLIOTOXIN: VDR (DTC)
PHENTHOATE: VDR (DTC)
CALPHOSTIN C: VDR (DTC)
URACIL MUSTARD: VDR (DTC)
VIOLASTYRENE: VDR (DTC)
DESMOSDUMOTIN C: VDR (DTC)
4'-HYDROXYCHALCONE: VDR (DTC)
(TRICYCLO[5.2.1.0~2,6~]DEC-8-YLOXY)CARBONOTHIOYLSULFIDE: VDR (DTC)
CEFPIROME: VDR (DTC)
DALBERGIONE: VDR (DTC)
U-0124: VDR (DTC); ALDH1A1 (DTC)
ARACHIDONYL TRIFLUOROMETHYL KETONE: VDR (DTC); ALDH1A1 (DTC)
4'-METHOXYCHALCONE: VDR (DTC); ALDH1A1 (DTC)
CEFDITORIN PIVOXIL: VDR (DTC); ALDH1A1 (DTC); CYP3A4 (DTC)
FLUACIZINE: VDR (DTC); AR (DTC)
CYSTAMINE: VDR (DTC); CBX1 (DTC); EHMT2 (DTC)
CALPEPTIN: VDR (DTC); CTSK (inhibitor; GuideToPharmacology); CAPN1 (inhibitor; GuideToPharmacology)
TOMELUKAST: VDR (DTC); CYP3A4 (DTC)
GANGALEOIDIN: VDR (DTC); CYP3A4 (DTC); USP1 (DTC)
THYMOL IODIDE: VDR (DTC); EHMT2 (DTC)
ICRF-193: VDR (DTC); EHMT2 (DTC)
LEVISOPRENALINE: VDR (DTC); EHMT2 (DTC)
ARUNDINE: VDR (DTC); EHMT2 (DTC); MAPT (DTC)
PROSULTIAMINE: VDR (DTC); GMNN (DTC)
P-CYANOCHALCONE: VDR (DTC); GMNN (DTC); ALDH1A1 (DTC)
CLOFENOXYDE: VDR (DTC); GMNN (DTC); USP1 (DTC)
FPL-55712: VDR (DTC); HPGD (DTC)
(R)-α-METHYLHISTAMINE: VDR (DTC); HRH4 (agonist; GuideToPharmacology); HRH3 (agonist; GuideToPharmacology)
CHINIOFON: VDR (DTC); KAT2A (DTC)
IOPHENOXIC ACID: VDR (DTC); KAT2A (DTC)
CINTAZONE: VDR (DTC); KDM4A (DTC)
0-HEXYL-1,3-DIAMINE-PLATINUM 2,2-DICHLORIDE: VDR (DTC); KDM4A (DTC); EHMT2 (DTC)
